# head tossing

Organism: Mus musculus (genes given as human orthologs)
Source: Harmonizome dataset MPO Gene-Phenotype Associations
Set type: phenotype
Association: gene-phenotype associations from phenotyping studies of knockout mice
Measurement: association by various assays depending on phenotype

repetitive flailing of the head in multiple directions (Mammalian Phenotype Ontology, MP_0005307)

Genes (28):
PCDH15, LRIG3, POU4F3, TBX10, CACNG2, SOX2, GRXCR1, WHRN, CDH23, KCNQ1, MYO6, USH1G, MYO7A, SRRM4, MCOLN3, LRTOMT, MAFB, CHD7, LMX1A, ATP2B2, SCN8A, TMC1, SLC12A2, USH1C, JAG1,
ATF2, LHFPL5, LOC102723475

Link: http://www.informatics.jax.org/searches/Phat.cgi?id=MP:0005307
